Gene group: Pyroglutamytl-peptidases (C15P)
Species: Drosophila melanogaster
Database: FlyBase gene groups
Identifier: FBgg0001411
Parent terms: subgroup of Cysteine peptidases (CPEPT)

Members (1):
- CG32147 (uncharacterized protein)
